Module: M16.30 Complement
Species: Homo sapiens
Database: BloodGen3 blood transcription modules
Module aggregate: A8
Method: co-expression across 16 blood transcriptome conditions

Genes (61):
ALG1 APOBEC3H BPNT1 C1QB C2 CAV1 CCNE1 CLDN23 CPSF6 CTLA4 EDARADD EID1 EZH2 GALK2 GAR1 GCH1 GPR82 HNRNPA1 HSD17B7P2 ICA1 IL15 ITIH4 LOC401845 LOC642732 LOC646817
LOC647460 LOC648366 LOC650274 LOC652102 LOC652113 LOC652126 LOC654174 HS.270778 HS.551847 HS.554445 MCAT MCM8 MT1IP MT1P3 MTHFD1 NME1 NQO1 PDCD1 PGAM5 PRR11 PSEN2 PXMP4 RFC3 RGPD2 RNF34 SGO2 STOML1
TASL TEP1 TIMD4 TMEM237 TRIM14 TRIM5 TRIM69 UBA2 ZBTB32
